Organism: Homo sapiens
Source: Human Phenotype Ontology gene annotations
Further genes annotated only to more specific terms: 422

Genes with this phenotype in their diseases (87):
- ABCD1 (ATP binding cassette subfamily D member 1): Adrenomyeloneuropathy (ORPHA:139399, frequent)
- AKT1 (AKT serine/threonine kinase 1): Proteus syndrome (ORPHA:744, very frequent)
- ALK (ALK receptor tyrosine kinase): Large/giant congenital melanocytic nevus (ORPHA:626, very frequent)
- ATP2A2 (ATPase sarcoplasmic/endoplasmic reticulum Ca2+ transporting 2): Darier disease (ORPHA:218, frequent)
- B4GALT7 (beta-1,4-galactosyltransferase 7): B4GALT7-related spondylodysplastic Ehlers-Danlos syndrome (ORPHA:75496, frequent)
- BRAF (B-Raf proto-oncogene, serine/threonine kinase): Large/giant congenital melanocytic nevus (ORPHA:626, very frequent)
- BRCA1 (BRCA1 DNA repair associated): Fanconi anemia (ORPHA:84, very frequent)
- BRCA2 (BRCA2 DNA repair associated): Fanconi anemia (ORPHA:84, very frequent)
- BRIP1 (BRCA1 interacting DNA helicase 1): Fanconi anemia (ORPHA:84, very frequent)
- BUB1 (BUB1 mitotic checkpoint serine/threonine kinase): Mosaic variegated aneuploidy syndrome (ORPHA:1052, occasional)
- BUB1B (BUB1 mitotic checkpoint serine/threonine kinase B): Mosaic variegated aneuploidy syndrome (ORPHA:1052, occasional)
- BUB3 (BUB3 mitotic checkpoint protein): Mosaic variegated aneuploidy syndrome (ORPHA:1052, occasional)
- CAV1 (caveolin 1): Limited cutaneous systemic sclerosis (ORPHA:220402, very frequent)
- CCN2 (cellular communication network factor 2): Limited cutaneous systemic sclerosis (ORPHA:220402, very frequent)
- CCR6 (C-C motif chemokine receptor 6): Limited cutaneous systemic sclerosis (ORPHA:220402, very frequent)
- CEP57 (centrosomal protein 57): Mosaic variegated aneuploidy syndrome (ORPHA:1052, occasional)
- COL17A1 (collagen type XVII alpha 1 chain): Intermediate generalized junctional epidermolysis bullosa (ORPHA:79402, very frequent)
- COL7A1 (collagen type VII alpha 1 chain): Self-improving dystrophic epidermolysis bullosa (ORPHA:79411, very rare)
- COX7B (cytochrome c oxidase subunit 7B): Microphthalmia with linear skin defects syndrome (ORPHA:2556, very frequent)
- DDX3X (DEAD-box helicase 3 X-linked): X-linked intellectual disability-hypotonia-movement disorder syndrome (ORPHA:457260, occasional)
- EDAR (ectodysplasin A receptor): Autosomal dominant hypohidrotic ectodermal dysplasia (ORPHA:1810, occasional)
- EDARADD (EDAR associated via death domain): Autosomal dominant hypohidrotic ectodermal dysplasia (ORPHA:1810, occasional)
- ERCC4 (ERCC excision repair 4, endonuclease catalytic subunit): Fanconi anemia (ORPHA:84, very frequent)
- ERCC6 (ERCC excision repair 6, chromatin remodeling factor): Cockayne syndrome type 2 (OMIM:133540)
- ERCC8 (ERCC excision repair 8, CSA ubiquitin ligase complex subunit): Cockayne syndrome type 1 (OMIM:216400)
- FAAP100 (FA core complex associated protein 100): Fanconi anemia (ORPHA:84, very frequent)
- FANCA (FA complementation group A): Fanconi anemia complementation group A (OMIM:227650); Fanconi anemia (ORPHA:84, very frequent)
- FANCB (FA complementation group B): Fanconi anemia (ORPHA:84, very frequent)
- FANCC (FA complementation group C): Fanconi anemia (ORPHA:84, very frequent)
- FANCD2 (FA complementation group D2): Fanconi anemia complementation group D2 (OMIM:227646, 19/29); Fanconi anemia (ORPHA:84, very frequent)
- FANCE (FA complementation group E): Fanconi anemia (ORPHA:84, very frequent)
- FANCF (FA complementation group F): Fanconi anemia (ORPHA:84, very frequent)
- FANCG (FA complementation group G): Fanconi anemia (ORPHA:84, very frequent)
- FANCI (FA complementation group I): Fanconi anemia (ORPHA:84, very frequent)
- FANCL (FA complementation group L): Fanconi anemia (ORPHA:84, very frequent)
- FANCM (FA complementation group M): Fanconi anemia (ORPHA:84, very frequent)
- FERMT1 (FERM domain containing kindlin 1): Kindler epidermolysis bullosa (ORPHA:2908, frequent)
- FLNA (filamin A): terminal osseous dysplasia-pigmentary defects syndrome (OMIM:300244)
- HCCS (holocytochrome c synthase): Microphthalmia with linear skin defects syndrome (ORPHA:2556, very frequent)
- HGD (homogentisate 1,2-dioxygenase): Alkaptonuria (ORPHA:56, very frequent)
- HLA-DRB1 (major histocompatibility complex, class II, DR beta 1): Limited cutaneous systemic sclerosis (ORPHA:220402, very frequent)
- IDUA (alpha-L-iduronidase): Hurler syndrome (ORPHA:93473, occasional)
- IKBKG (inhibitor of nuclear factor kappa B kinase regulatory subunit gamma): Incontinentia pigmenti (ORPHA:464, very frequent); incontinentia pigmenti (OMIM:308300)
- IRF5 (interferon regulatory factor 5): Limited cutaneous systemic sclerosis (ORPHA:220402, very frequent)
- ITGB4 (integrin subunit beta 4): Intermediate generalized junctional epidermolysis bullosa (ORPHA:79402, very frequent)
- KDF1 (keratinocyte differentiation factor 1): Autosomal dominant hypohidrotic ectodermal dysplasia (ORPHA:1810, occasional)
- KIAA0319L (KIAA0319 like): Limited cutaneous systemic sclerosis (ORPHA:220402, very frequent)
- KIT (KIT proto-oncogene, receptor tyrosine kinase): Bullous diffuse cutaneous mastocytosis (ORPHA:280785, very frequent)
- LAMA3 (laminin subunit alpha 3): Intermediate generalized junctional epidermolysis bullosa (ORPHA:79402, very frequent)
- LAMB3 (laminin subunit beta 3): Intermediate generalized junctional epidermolysis bullosa (ORPHA:79402, very frequent)
- LAMC2 (laminin subunit gamma 2): Intermediate generalized junctional epidermolysis bullosa (ORPHA:79402, very frequent)
- LRP6 (LDL receptor related protein 6): Autosomal dominant hypohidrotic ectodermal dysplasia (ORPHA:1810, occasional)
- MAD2L2 (mitotic arrest deficient 2 like 2): Fanconi anemia (ORPHA:84, very frequent)
- MITF (melanocyte inducing transcription factor): Tietz syndrome (ORPHA:42665, very frequent)
- NDUFB11 (NADH:ubiquinone oxidoreductase subunit B11): Microphthalmia with linear skin defects syndrome (ORPHA:2556, very frequent)
- NRAS (NRAS proto-oncogene, GTPase): Large/giant congenital melanocytic nevus (ORPHA:626, very frequent)
- PALB2 (partner and localizer of BRCA2): Fanconi anemia (ORPHA:84, very frequent)
- PARN (poly(A)-specific ribonuclease): dyskeratosis congenita, autosomal recessive 6 (OMIM:616353, 3/4)
- PIGA (phosphatidylinositol glycan anchor biosynthesis class A): multiple congenital anomalies-hypotonia-seizures syndrome 2 (OMIM:300868)
- PRKAR1A (protein kinase cAMP-dependent type I regulatory subunit alpha): Carney complex, type 1 (OMIM:160980)
- PROC (protein C, inactivator of coagulation factors Va and VIIIa): Severe hereditary thrombophilia due to congenital protein C deficiency (ORPHA:745, occasional)
- PROS1 (protein S): Severe hereditary thrombophilia due to congenital protein S deficiency (ORPHA:743, occasional)
- RAD51 (RAD51 recombinase): Fanconi anemia (ORPHA:84, very frequent)
- RAD51C (RAD51 paralog C): Fanconi anemia (ORPHA:84, very frequent)
- RAF1 (Raf-1 proto-oncogene, serine/threonine kinase): Large/giant congenital melanocytic nevus (ORPHA:626, very frequent)
- RFWD3 (ring finger and WD repeat domain 3): Fanconi anemia (ORPHA:84, very frequent)
- SEC23A (SEC23 homolog A, COPII component): Craniolenticulosutural dysplasia (ORPHA:50814, frequent)
- SLCO1B1 (solute carrier organic anion transporter family member 1B1): Hereditary Hyperbilirubinemia (OMIM:237450)
- SLCO1B3 (solute carrier organic anion transporter family member 1B3): Hereditary Hyperbilirubinemia (OMIM:237450)
- SLX4 (SLX4 structure-specific endonuclease subunit): Fanconi anemia (ORPHA:84, very frequent)
- SOX5 (SRY-box transcription factor 5): Large/giant congenital melanocytic nevus (ORPHA:626, very frequent)
- SPTBN1 (spectrin beta, non-erythrocytic 1): developmental delay, impaired speech, and behavioral abnormalities (OMIM:619475, 1/29)
- SRD5A3 (steroid 5 alpha-reductase 3): SRD5A3-congenital disorder of glycosylation (OMIM:612379)
- TRAF6 (TNF receptor associated factor 6): Autosomal dominant hypohidrotic ectodermal dysplasia (ORPHA:1810, occasional)
- TRIP13 (thyroid hormone receptor interactor 13): Mosaic variegated aneuploidy syndrome (ORPHA:1052, occasional)
- TSC1 (TSC complex subunit 1): Lymphangioleiomyomatosis (ORPHA:538, occasional)
- TSC2 (TSC complex subunit 2): Lymphangioleiomyomatosis (ORPHA:538, occasional)
- TUBGCP6 (tubulin gamma complex component 6): microcephaly and chorioretinopathy 1 (OMIM:251270)
- TWIST2 (twist family bHLH transcription factor 2): Ablepharon macrostomia syndrome (ORPHA:920, occasional)
- TYMS (thymidylate synthetase): digenic dyskeratosis congenita (OMIM:620040, 10/10)
- TYRP1 (tyrosinase related protein 1): Skin/Hair/Eye Pigmentation, Variation In, 11 (OMIM:612271)
- UBE2T (ubiquitin conjugating enzyme E2 T): Fanconi anemia (ORPHA:84, very frequent)
- VPS13B (vacuolar protein sorting 13 homolog B): Cohen syndrome (ORPHA:193, frequent)
- WRAP53 (WD repeat containing antisense to TP53): dyskeratosis congenita, autosomal recessive 3 (OMIM:613988, 2/2)
- XRCC2 (X-ray repair cross complementing 2): Fanconi anemia (ORPHA:84, very frequent)
- ZEB2 (zinc finger E-box binding homeobox 2): Large/giant congenital melanocytic nevus (ORPHA:626, very frequent)
- ZNF699 (zinc finger protein 699): DEGCAGS syndrome (OMIM:619488, 2/13)

Genes in whose patients this phenotype was looked for and not seen (2):
- TRPM1 (transient receptor potential cation channel subfamily M member 1): congenital stationary night blindness 1C (OMIM:613216, 0/6)
- NAV3 : neurodevelopmental disorder with poor or absent speech, dysmorphic facies, and behavioral abnormalities (OMIM:621182, 0/7)

Phenotype: Abnormal skin pigmentation
An abnormality of the pigmentation of the skin.
Identifier: HP:0001000
Synonyms: Abnormal pigmentation; Abnormality of pigmentation; Abnormality of skin pigmentation; Pigmentary changes; Pigmentary skin changes; Pigmentation anomaly
Parent terms: is a Abnormal skin morphology
Child terms with annotated genes: Hyperpigmentation of the skin (341); Hypopigmentation of the skin (209); Vitiligo (40); Mottled pigmentation (8); Periorbital hyperpigmentation (4); Freckling (50); Reticulated skin pigmentation (7); Depigmentation/hyperpigmentation of skin (4); Numerous pigmented freckles (13); Blotching pigmentation of the skin (2); Fine, reticulate skin pigmentation (1); Pigmentation anomalies of sun-exposed skin (1); Abnormal dermal melanosome morphology (6); Pigment incontinence (1)
